Organism: Candida parapsilosis CDC317
Source: Gene Ontology annotations
Aspect: biological process
Evidence codes: IEA electronic annotation; IMP mutant phenotype

Genes annotated directly (1):
- EFG1 (KilA-N domain-containing central transcriptional regulator EFG1): acts upstream of or within, IMP PMID:23895281

Genes annotated directly: acts upstream of or within, IEA (4):
- BCK1 (mitogen-activated protein kinase kinase kinase)
- CMP1 (calcineurin catalytic subunit A)
- SIM1 (SUN family protein)
- SUN41 (putative glucosidase)

Further genes annotated to more specific terms (16):
ACF2, CAS5, CPAR2_700340, ENG1, FKS1, HAC1, KRE1, OCH1, PGA1, PGA4, PHR2, PKC1, PMR1, ROM2, VAN1, XOG1

GO term: fungal-type cell wall organization or biogenesis
A process that results in the biosynthesis of constituent macromolecules, assembly, arrangement of constituent parts, or disassembly of a fungal-type cell wall.
Identifier: GO:0071852
Synonyms: fungal-type cell wall organisation or biogenesis
Parent terms: is a cell wall organization or biogenesis
Child terms with annotated genes: fungal-type cell wall biogenesis (8); fungal-type cell wall organization (10); fungal-type cell wall polysaccharide metabolic process (5)
